# autosomal dominant nonsyndromic deafness 6

Organism: Danio rerio
Source: Alliance of Genome Resources disease annotations
Evidence codes: IEA electronic annotation

An autosomal dominant nonsyndromic deafness that is characterized by prelingual onset and low frequency progressive hearing loss and has material basis in mutation in the WFS1 gene on chromosome 4p16.

Associated genes (2):
- wfs1a (Wolfram syndrome 1a (wolframin)): implicated via orthology, IEA based on WFS1 (Hsa)
- wfs1b (Wolfram syndrome 1b (wolframin)): implicated via orthology, IEA based on WFS1 (Hsa)

Identifier: DOID:0110584
Synonyms: autosomal dominant deafness 6; AUTOSOMAL DOMINANT NONSYNDROMIC HEARING LOSS 6; Deafness, Autosomal Dominant 14; Deafness, Autosomal Dominant 38; DFNA14; DFNA38
Parent terms: is a autosomal dominant nonsyndromic deafness
